Organism: Homo sapiens
Source: Enrichr library DisGeNET
Set type: genes associated with a disease
Resource: https://www.disgenet.org

Genes (44):
GBA1, HCCS, CYP11B1, IL12RB1, IRF5, AAAS, ZMPSTE24, POU2AF1, UROS, PSMB8, SEC23A, NHP2, TFR2, KIT, ANTXR2, CYP11A1, TNFSF15, NOP10, HRAS, ABCD1, SDHB, DKC1, NOD2, SDHC, SLC29A3,
NR0B1, HFE, TNPO3, TP63, HJV, LEMD3, PANK2, NDUFB11, IL12A, MRAP, MC2R, APC, RBM28, MMEL1, HMGA2, GJB6, COX7B, PDGFRA, SPIB

Gene list: Melanoderma (disorder)
